decreased fibroblast chemotaxis
Mus musculus, Mouse Genome Informatics, Mammalian Phenotype annotations of single-gene genotypes

reduction in the directed movement response of a fibroblast cell population guided by a specific chemical concentration gradient; movement may be towards a higher concentration (positive chemotaxis) or towards a lower concentration (negative chemotaxis)

Identifier: MP:0020416
Synonyms: impaired directed fibroblast migration; impaired fibroblast chemotaxis; reduced directed fibroblast migration; reduced fibroblast chemotaxis
Parent terms: is a decreased fibroblast cell migration; is a decreased cell chemotaxis; is a abnormal fibroblast chemotaxis

Genes whose perturbation gives this phenotype (6):
- Spp1 (secreted phosphoprotein 1): Spp1<tm1Rit>/Spp1<tm1Rit> PMID:10825241
- Cav1 (caveolin 1, caveolae protein): Cav1<tm1Mls>/Cav1<tm1Mls> PMID:17517963
- Arhgef7 (Rho guanine nucleotide exchange factor): Arhgef7<tm1Dprk>/Arhgef7<tm1Dprk> PMID:31402636
- Nfkb2 (nuclear factor of kappa light polypeptide gene enhancer in B cells 2, p49/p100): Nfkb2<tm1Sbn>/Nfkb2<tm1Sbn> PMID:20231695
- Ager (advanced glycosylation end product-specific receptor): Ager<tm1.1Arnd>/Ager<tm1.1Arnd> PMID:20231695
- Plec (plectin): Plec<tm3Gwi>/Plec<tm3Gwi> PMID:16344482
